Organism: Homo sapiens
Source: ChEA3 tissue library, prostate
Content: genes co-expressed with the factor in samples of this tissue

Co-expressed genes (300):
DIAPH3, KIF11, SPDL1, PLK4, RRM1, SMC2, NCAPG2, FANCI, CCNA2, TCF19, TPX2, KIF4A, MGME1, NCAPG, DTL, RRM2, ZNF367, PRIM1, CHEK1, KIF14, FEN1, RBL1, RFC4, TTK, SMC4,
CDCA5, E2F8, NCAPD2, HJURP, MELK, RECQL, ARHGAP11A, MCM10, PCNA, EXO1, CIP2A, PSMC3IP, KIF24, KIF2C, CENPH, GTSE1, BRCA1, NUSAP1, CDC45, KIF20A, FBXO5, C4orf46, AURKA, ERCC6L, ATAD2,
CKAP2L, BUB1B, BLM, CDC6, KIFC1, CEP55, ECT2, DSCC1, MCMBP, RAD51AP1, MASTL, CDCA2, ASF1B, ANLN, INCENP, PRC1, SHCBP1, TOPBP1, ASPM, HMMR, NDC80, RACGAP1, CHAF1A, EIF2S2, RFWD3,
CDK2, NUF2, HASPIN, HAUS6, USP1, SKA3, PTTG1, TICRR, DEK, FOXM1, LMNB1, C18orf54, KIF23, MAD2L1, FANCB, ZW10, DDIAS, CKAP5, SLF1, RAD54B, NPM1, DNA2, BIRC5, KIF18A, E2F1,
NEMP1, CDC25C, KPNA2, CCNB2, WDHD1, MYBL2, CENPI, KNL1, HMGB2, ZNF887P, CCNE2, MCM7, MCM6, SKA2, POLE3, CKAP2, SGO2, DEPDC1B, MCM4, PLK1, MKI67, POLD3, PBK, GINS1, SSRP1,
KIF20B, DCK, WDR76, GAS2L3, MCM2, RHEBL1, TEX30, DBF4, ACTL6A, SUPT16H, DDX21, TOP2A, NEIL3, RFC3, DHFR, TRIM59, ESPL1, KNSTRN, RFC2, MTHFD1, MTFR2, CENPF, ANP32B, LIN9, TYMS,
CCNB1, MND1, SACK1D, BRIP1, THOC3, GPR19, SKA1, IPO7, CDC25A, CENPA, TMPO, CHCHD3, CDC23, NUP62CL, UBE2C, KIF18B, CDT1, KIF15, RAD51, UHRF1, RP11-423H2.1, RFC5, PKMYT1, RP11-564D11.3, POLQ,
CALU, FBXO45, DEPDC1, HNRNPAB, TFDP1, CSTF2, DPM1, NEK2, POLA1, SMC1A, UBR7, TNPO3, C9orf40, OIP5, DNAJC9, PPIF, CENPU, CENPQ, ALYREF, POGLUT2, NCAPH, UBE2S, AC243687.1, BUB1, BORA,
RNASEH2A, BRCA2, EZH2, FTSJ1, RMI2, TROAP, SLC71A2, GMPS, CDCA8, IGF2BP3, DNMT1, FIGNL1, SET, GGH, TK1, NDC1, DHX33, BUB3, IARS1, AURKB, GART, NUDCD1, CDCA7L, NPM1P9, NUP205,
TAF5, DUT, MIS18A, B3GLCT, ZFP91, C5orf34, TEDC2, CCT6A, TIPIN, THAP10, CLSPN, TIMELESS, XRCC5, STIL, SLC25A5, NAA50, ZWINT, SUV39H1, MYLK2, DTYMK, SBDSP1, IPO5, FARSB, GARS1, XRCC4,
MTBP, ZWILCH, MTHFD2, CENPE, NEDD1, SLBP, CENPO, POLD1, CDK1, HNRNPM, RP11-424C20.2, CDCA4, CKLF-CMTM1, DLAT, CDKN3, RHNO1, CIT, EXOSC8, CDC20, PARPBP, TMEM209, TFAM, PA2G4, ESCO2, LRR1,
PRR11, FANCG, HROB, SNRPB, SLC38A1, TACC3, CBFB, CKS1B, NOL11, MAPRE1, POLA2, PSMD12, ENO1, MCM5, DDX39A, PCGF6, CDCA7, PSMG1, EIF3A, MRM2, CENPW, TFRC, CCT5, POLR3F, RBBP7

Transcription factor: E2F7 (E2F transcription factor 7)
